microRNA set: Pcmtd1
Species: Mus musculus
Database: miEAA, miRTarBase mature

microRNAs (1):
- mmu-miR-340-5p
